Gene set: regulation of microtubule polymerization
Species: Homo sapiens
Database: Harmonizome dataset GO Biological Process Annotations
Description: Any process that modulates the frequency, rate or extent of microtubule polymerization. (Gene Ontology, GO_0031113)
Link: http://amigo.geneontology.org/amigo/term/GO:0031113
Set type: biological process
Association: gene-biological process associations from curated gene annotations
Measurement: association by literature curation

Genes (20):
APC, ARL2, CAV3, CDKN1B, CLIP1, CLIP3, EML2, FES, FKBP4, INPP5J, MAPRE1, MAPT, PSRC1, RGS2, SLAIN2, SLC39A12, SNCA, STMN1, STMN2, TBCD
